myosin VI light chain binding
Bos taurus, Gene Ontology annotations

Binding to a light chain of a myosin VI complex.

Identifier: GO:0070856
Parent terms: is a myosin light chain binding; is a myosin VI binding
Aspect: molecular function
Evidence codes: IEA electronic annotation

Genes annotated directly (1):
- IQGAP3 (IQ motif containing GTPase activating protein 3): enables, IEA
